Organism: Homo sapiens
Source: miEAA, miRPathDB GO Biological process mature

microRNAs (2):
- hsa-miR-497-5p
- hsa-miR-424-5p

microRNA set: positive regulation of amyloid fibril formation
